Gene list: Cellular Response to Transforming Growth Factor Beta Stimulus (GO:0071560)
Species: Homo sapiens
Database: Enrichr library GO Biological Process 2026
Set type: genes annotated to a Gene Ontology biological process
Resource: http://www.geneontology.org/

Genes (101):
APPL2, GDF10, WNT2, WFIKKN2, ANKRD1, WNT4, GDF15, GDF11, ACVRL1, CDKN2B, SMAD4, PTK2, USP9X, LEFTY1, GCNT2, PDE2A, JUN, BAMBI, PTPRK, STAT3, TGFBR2, FURIN, TGFBR3, TGFB1, GDF9,
WNT10A, CRKL, LIMS1, ZFYVE9, ZFP36L2, SKI, GDF5, WFIKKN1, WNT5A, TGFBR1, DLX1, SFRP1, RGCC, PDE3A, WWOX, CLDN5, ACVR1, NR3C1, APPL1, DAB2, SMAD2, PDCD5, MEF2C, ZYX, ZMIZ1,
USP15, HYAL2, USP9Y, COL1A2, SOX9, TGFBR3L, FNTA, TGFB2, SMAD5, CDH5, NRROS, WNT7A, ENG, TGFBRAP1, FOS, LTBP3, NLK, HPGD, SMAD1, MAPK7, FERMT2, PSG9, ARRB2, FOXH1, SOX6,
SOX5, DUSP22, LTBP2, SMAD7, APOA1, LRRC32, ZFP36L1, PXN, ITGB5, PIAS2, CITED1, ADAM9, SIRT1, FSHB, COL3A1, ZMIZ2, BMPR1A, TGFB3, SRC, ITGB1, MAP3K7, SMAD3, ID1, MSTN, SMAD9,
XCL1
